GO term: maturation of LSU-rRNA from tricistronic rRNA transcript (SSU-rRNA, 5.8S rRNA, LSU-rRNA)
Species: Schizosaccharomyces pombe
Database: Gene Ontology annotations
Description: Any process involved in the maturation of a precursor Large SubUnit (LSU) ribosomal RNA (rRNA) molecule into a mature LSU-rRNA molecule from the pre-rRNA molecule originally produced as a tricistronic rRNA transcript that contains the Small Subunit (SSU) rRNA, 5.8S rRNA, and Large Subunit (LSU) in that order from 5' to 3' along the primary transcript.
Identifier: GO:0000463
Parent terms: is a maturation of LSU-rRNA
Child terms with annotated genes: cleavage in ITS2 between 5.8S rRNA and LSU-rRNA of tricistronic rRNA transcript (SSU-rRNA, 5.8S rRNA, LSU-rRNA) (6)
Aspect: biological process
Evidence codes: IBA biological aspect of ancestor; IEA electronic annotation; ISO sequence orthology

Genes annotated directly (5):
- ytm1 (ribosome biogenesis protein Ytm1): involved in, IEA
- erb1 (WD repeat/BOP1NT protein): involved in, IBA; IEA
- ppp1 (pescadillo-family ribosome biogenesis protein): involved in, IBA; IEA
- rpf1 (Brix domain-containing protein Rpf1): involved in, ISO
- rpl35 (60S ribosomal protein L35): involved in, IEA; IBA

Genes annotated directly: involved in, IBA (15):
- rpf2 (Brix domain-containing protein Rpf2)
- tsr2 (rRNA processing protein Tsr2)
- rlp7 (ribosome biogenesis protein rlp7)
- bcd1 (snoRNA biogenesis protein)
- SPOM_SPAC1B9.03C (ribosome biogenesis protein)
- mak16 (nuclear HMG-like acidic protein Mak16)
- spb1 (rRNA methyltransferase Spb1)
- nsa2 (ribosome biogenesis protein nsa2)
- hit1 (HIT zinc finger domain-containing protein)
- dbp10 (ATP-dependent RNA helicase Dbp10)
- nop12 (RNA-binding protein Nop12)
- has1 (ATP-dependent RNA helicase Has1)
- rrp15 (rRNA processing protein Rrp15)
- skb15 (p21-activated protein kinase inhibitor Skb15)
- urb1 (ribosome biogenesis protein Urb1)

Further genes annotated to more specific terms (6):
dhp1 din1 grc3 las1 rpl3702 rpl3703
